Organism: Danio rerio
Source: Gene Ontology annotations
Aspect: biological process
Evidence codes: IDA direct assay; IMP mutant phenotype

Genes annotated directly (1):
- acvr1l (activin A receptor, type 1 like): acts upstream of or within, IDA PMID:17331724; IMP PMID:17331724

GO term: negative regulation of calcium-dependent cell-cell adhesion
Any process that stops, prevents, or reduces the frequency, rate or extent of calcium-dependent cell-cell adhesion.
Identifier: GO:0046588
Synonyms: down regulation of calcium-dependent cell-cell adhesion; down-regulation of calcium-dependent cell-cell adhesion; downregulation of calcium-dependent cell-cell adhesion
Parent terms: is a negative regulation of cell-cell adhesion; is a regulation of calcium-dependent cell-cell adhesion
Regulates: negatively regulates calcium-dependent cell-cell adhesion
